Set: Multiple sulfatase deficiency
Species: Homo sapiens
Database: Enrichr library Rare Diseases AutoRIF ARCHS4 Predictions
Set type: genes associated with a disease
Resource: https://amp.pharm.mssm.edu/geneshot/

Genes (200):
A2M, ABCD1, ACADVL, ACP2, ACP5, AGPAT3, AGT, AKT1, AKT1S1, ALDH4A1, AMBP, AMDHD2, ANXA11, AP5Z1, APH1A, APLP2, APOC1, APOH, ARAP1, ARFGAP1, ARHGEF11, ASGR2, ASL, ATRN, BCL3,
C2, C3, C4A, CAPNS1, CD63, CD68, CEBPB, CERS2, CHMP4B, CHPF2, CHST15, CLCN7, CLPTM1, COPG1, CORO1B, CREG1, CTDSP1, CTSA, CTSB, CTSD, CTSH, CTSL, CTSZ, CYFIP1, CYP27A1,
DNASE1L1, DNM2, DPP7, EHBP1L1, EMILIN2, EPHX1, ERF, ERGIC1, ESRRA, F2, FAM20C, FCGRT, FLII, FTL, FURIN, GAA, GAK, GANAB, GBA1, GM2A, GNAI2, GNB2, GNS, GRINA, GRN,
H6PD, HDLBP, HEXB, HM13, HNMT, HS1BP3, HSD3B7, IFI30, IFNGR2, IGF2R, IL13RA1, INF2, INPPL1, ISY1-RAB43, ITGB5, ITIH3, KHNYN, KIAA2013, LAMB2, LAMP1, LASP1, LRP1, LRP10, LRP5, MAN1B1,
MAN2B1, MAPKAPK2, MGAT1, MGAT4B, MINK1, MOGS, MST1, MVP, MYO1C, MYO9B, NAGLU, NDST1, NFE2L1, NIBAN2, NOMO1, NOMO2, NOP9, NUCB1, OAF, OGFR, OS9, OSGIN1, P4HB, PACSIN2, PCK2,
PCYT2, PGAP6, PIEZO1, PLEKHM2, PLEKHO2, PLOD1, PLOD3, PLXNB2, PLXND1, PNPLA6, POR, PROC, PSAP, PXDC1, RAB20, RAB35, RAB5C, RNH1, RRBP1, RUSF1, RXRA, SBNO2, SDF4, SEC61A1, SELENOP,
SEPTIN9, SERPINA1, SERPIND1, SERPINF2, SIRPA, SLC12A4, SLC15A3, SLC16A3, SLC38A10, SLC39A7, SLC4A2, SLCO2B1, SNX33, SQSTM1, SRXN1, STAT6, SURF4, TAOK2, TBC1D2, TBC1D2B, TBC1D9B, TCIRG1, TFE3, TGFB1, TGFBR2,
TGOLN2, TLN1, TM9SF4, TMBIM1, TMED9, TMEM127, TMEM214, TMEM259, TMEM63B, TNFRSF1A, TNS3, TOM1, TPCN1, TPD52L2, TPP1, TSPAN4, UNC93B1, UPF1, VASP, WDR1, WDR81, ZDHHC5, ZDHHC7, ZSWIM8, ZYX
